# MGI Mammalian Phenotype Level 3

Organism: Homo sapiens
Source: Enrichr library Enrichr Libraries Most Popular Genes
Set type: genes that appear most often in gene set libraries or data types
Resource: http://amp.pharm.mssm.edu/Enrichr

Genes (112):
- STK11 (serine/threonine kinase 11)
- CDKN1B (cyclin dependent kinase inhibitor 1B)
- PDPK1 (3-phosphoinositide dependent protein kinase 1)
- ESR1 (estrogen receptor 1)
- BRCA2 (BRCA2 DNA repair associated)
- NFE2L2 (NFE2 like bZIP transcription factor 2)
- TNFRSF1A (TNF receptor superfamily member 1A)
- CCL2 (C-C motif chemokine ligand 2)
- PAX6 (paired box 6)
- ERCC1 (ERCC excision repair 1, endonuclease non-catalytic subunit)
- RXRA (retinoid X receptor alpha)
- KITLG (KIT ligand)
- RBL1 (RB transcriptional corepressor like 1)
- HSPG2 (heparan sulfate proteoglycan 2)
- FOXP3 (forkhead box P3)
- GNA11 (G protein subunit alpha 11)
- CREBBP (CREB binding lysine acetyltransferase)
- KIT (KIT proto-oncogene, receptor tyrosine kinase)
- MEOX2 (mesenchyme homeobox 2)
- IGF1R (insulin like growth factor 1 receptor)
- APC (APC regulator of Wnt signaling pathway)
- VDR (vitamin D receptor)
- FOXC1 (forkhead box C1)
- ATF2 (activating transcription factor 2)
- TGFB1 (transforming growth factor beta 1)
- PTEN (phosphatase and tensin homolog)
- LYST (lysosomal trafficking regulator)
- EGFR (epidermal growth factor receptor)
- FOXA2 (forkhead box A2)
- CSF1 (colony stimulating factor 1)
- CTNNB1 (catenin beta 1)
- THRA (thyroid hormone receptor alpha)
- ESR2 (estrogen receptor 2)
- KRAS (KRas proto-oncogene, GTPase)
- NOS3 (nitric oxide synthase 3)
- GJA1 (gap junction protein alpha 1)
- PAX3 (paired box 3)
- FGFR2 (fibroblast growth factor receptor 2)
- SMN1 (survival of motor neuron 1, telomeric)
- ADIPOQ (adiponectin, C1Q and collagen domain containing)
- PDGFRA (platelet derived growth factor receptor alpha)
- SHH (sonic hedgehog signaling molecule)
- NCOA6 (nuclear receptor coactivator 6)
- AKT1 (AKT serine/threonine kinase 1)
- PTGS2 (prostaglandin-endoperoxide synthase 2)
- TIMP3 (TIMP metallopeptidase inhibitor 3)
- PSEN1 (presenilin 1)
- GNAS (GNAS complex locus)
- FGF8 (fibroblast growth factor 8)
- ATP7A (ATPase copper transporting alpha)
- CDKN2A (cyclin dependent kinase inhibitor 2A)
- PTGS1 (prostaglandin-endoperoxide synthase 1)
- FAS (Fas cell surface death receptor)
- TRP63
- PLG (plasminogen)
- ITGB1 (integrin subunit beta 1)
- E2F1 (E2F transcription factor 1)
- IDUA (alpha-L-iduronidase)
- TERC (telomerase RNA component)
- CDKN1A (cyclin dependent kinase inhibitor 1A)
- NOS1 (nitric oxide synthase 1)
- APOE (apolipoprotein E)
- CEBPA (CCAAT enhancer binding protein alpha)
- IFNG (interferon gamma)
- FGFR1 (fibroblast growth factor receptor 1)
- NOS2 (nitric oxide synthase 2)
- PSAP (prosaposin)
- HIF1A (hypoxia inducible factor 1 subunit alpha)
- DMD (dystrophin)
- BMP4 (bone morphogenetic protein 4)
- PKD1 (polycystin 1, transient receptor potential channel interacting)
- MMP9 (matrix metallopeptidase 9)
- NR1H2 (nuclear receptor subfamily 1 group H member 2)
- PRKAR1A (protein kinase cAMP-dependent type I regulatory subunit alpha)
- AP3B1 (adaptor related protein complex 3 subunit beta 1)
- EDNRB (endothelin receptor type B)
- LEPR (leptin receptor)
- MITF (melanocyte inducing transcription factor)
- CCR2 (C-C motif chemokine receptor 2)
- DICER1 (dicer 1, ribonuclease III)
- SIRT1 (sirtuin 1)
- IL10 (interleukin 10)
- BMPR1A (bone morphogenetic protein receptor type 1A)
- SOD2 (superoxide dismutase 2)
- CEBPB (CCAAT enhancer binding protein beta)
- VEGFA (vascular endothelial growth factor A)
- TRP73
- NR3C1 (nuclear receptor subfamily 3 group C member 1)
- ADAM17 (ADAM metallopeptidase domain 17)
- LMNA (lamin A/C)
- PTPN11 (protein tyrosine phosphatase non-receptor type 11)
- DRD2 (dopamine receptor D2)
- COL1A1 (collagen type I alpha 1 chain)
- AHR (aryl hydrocarbon receptor)
- HPRT1 (hypoxanthine phosphoribosyltransferase 1)
- TP53 (tumor protein p53)
- GATA3 (GATA binding protein 3)
- SOCS1 (suppressor of cytokine signaling 1)
- GLI3 (GLI family zinc finger 3)
- PTCH1 (patched 1)
- STAT3 (signal transducer and activator of transcription 3)
- EGR1 (early growth response 1)
- BMAL1 (basic helix-loop-helix ARNT like 1)
- CAV1 (caveolin 1)
- FOXG1 (forkhead box G1)
- IL6ST (interleukin 6 cytokine family signal transducer)
- IKBKG (inhibitor of nuclear factor kappa B kinase regulatory subunit gamma)
- RELA (RELA proto-oncogene, NF-kB subunit)
- BRCA1 (BRCA1 DNA repair associated)
- ATG5 (autophagy related 5)
- CHUK (component of inhibitor of nuclear factor kappa B kinase complex)
- RB1 (RB transcriptional corepressor 1)
